# nod

Organism: Homo sapiens
Source: Harmonizome dataset GeneRIF Biological Term Annotations
Set type: biological term
Association: gene-biological term associations from literature-supported statements describing functions of genes
Measurement: association by literature curation

Genes (39):
AIRE ATG16L1 BCR BIRC7 CASP1 CCL3 CD1D CD274 CD44 CD68 CHGA F2RL1 GCG GCGR HLA-A ICA1 IDDM7 IL15 IL1B IL1RN IL6 INS INSR LRRK2 LTB
NAIP NOD1 NOD2 NOS2 NOTCH1 PDE5A PRTN3 PTPRN2 RIPK2 SLAMF1 SOD2 TGFB1 TLR2 TRB
